Relations of Homo sapiens CCDC138 in curated interaction databases, through Pathway Commons

CCDC138 interacts with AGBL4 (BioGRID) [PMID 36674791]; AHI1 (IntAct/BioGRID) [PMID 26638075]; AMOT (BioGRID) [PMID 34079125]; ANAPC2 (BioGRID) [PMID 34079125]; ANGPT4 (BioGRID) [PMID 33961781]; AP2B1 (BioGRID) [PMID 34079125]; BICD1 (BioGRID) [PMID 28718761]; BICD2 (BioGRID) [PMID 28718761]; BOLA2 (BioGRID) [PMID 32296183]; BOLA2B (BioGRID) [PMID 32296183]; BTRC (BioGRID) [PMID 25900982]; CAPZB (BioGRID) [PMID 35271311]; CC2D2A (IntAct/BioGRID) [PMID 26638075]; CCDC14 (BioGRID) [PMID 24613305, 34079125]; CDC37 (IntAct/BioGRID) [PMID 32296183]; CENPJ (IntAct/BioGRID) [PMID 26638075]; CEP104 (IntAct/BioGRID) [PMID 26638075]; CEP120 (IntAct/BioGRID) [PMID 26638075]; CEP128 (IntAct/BioGRID) [PMID 26638075]; CEP135 (IntAct/BioGRID) [PMID 26638075, 34079125]; CEP152 (IntAct/BioGRID) [PMID 26638075]; CEP162 (IntAct/BioGRID) [PMID 26638075]; CEP170 (IntAct/BioGRID) [PMID 26638075]; CEP290 (IntAct/BioGRID) [PMID 26638075]; CEP43 (IntAct/BioGRID) [PMID 26496610].
CCDC138 interacts with CEP57 (IntAct/BioGRID) [PMID 32296183]; CEP63 (IntAct/BioGRID) [PMID 24613305, 26638075]; CEP85 (BioGRID) [PMID 29395067]; CEP89 (IntAct/BioGRID) [PMID 26638075]; CNOT9 (BioGRID) [PMID 29395067]; CNTRL (IntAct/BioGRID) [PMID 26638075]; CSNK2A2 (BioGRID) [PMID 35271311]; CUL3 (BioGRID) [PMID 35563538]; DCTN1 (BioGRID) [PMID 34079125]; DCTN2 (IntAct/BioGRID) [PMID 26186194, 28514442, 33961781, 34079125]; DDX3X (BioGRID) [PMID 29395067]; DNAJB13 (BioGRID) [PMID 33957083]; DNAJB4 (BioGRID) [PMID 33957083]; DUSP16 (BioGRID) [PMID 33961781]; DYRK2 (IntAct/BioGRID) [PMID 32707033]; FAM120C (BioGRID) [PMID 29395067]; FAM161B (IntAct/BioGRID) [PMID 32296183]; FAM184A (BioGRID) [PMID 33957083]; FAM9B (BioGRID) [PMID 33961781]; GOLGA1 (BioGRID) [PMID 34079125]; GPR182 (BioGRID) [PMID 33961781]; GSK3A (BioGRID) [PMID 36779422]; GSK3B (IntAct/BioGRID) [PMID 29568061, 36779422]; HAX1 (BioGRID) [PMID 32877691]; HOOK2 (IntAct) [PMID 34882091].
CCDC138 interacts with HYOU1 (IntAct/BioGRID) [PMID 30021884]; IKBKG (IntAct/BioGRID) [PMID 30561431]; KIAA0753 (IntAct/BioGRID) [PMID 24613305, 26638075]; KIF23 (BioGRID) [PMID 31586073]; KRT18 (BioGRID) [PMID 34079125]; KRT19 (BioGRID) [PMID 34079125]; KRT27 (IntAct/BioGRID) [PMID 32296183]; KRT8 (BioGRID) [PMID 34079125]; LATS1 (BioGRID) [PMID 34079125]; LCA5 (IntAct/BioGRID) [PMID 26638075]; MAPRE1 (BioGRID) [PMID 35271311]; MED4 (IntAct/BioGRID) [PMID 25281560, 33961781]; MIB1 (BioGRID) [PMID 31462741]; MKRN2 (BioGRID) [PMID 29395067]; MRFAP1L1 (BioGRID) [PMID 33961781]; MTX2 (BioGRID) [PMID 32877691]; NDC80 (BioGRID) [PMID 34079125]; NIN (IntAct/BioGRID) [PMID 26638075, 28718761]; NINL (IntAct/BioGRID) [PMID 26638075]; NUP62 (BioGRID) [PMID 33961781]; NXT1 (BioGRID) [PMID 33961781]; ODF2 (IntAct/BioGRID) [PMID 26638075]; OFD1 (IntAct/BioGRID) [PMID 26496610, 26638075]; PAK5 (IntAct/BioGRID) [PMID 28514442]; PBXIP1 (BioGRID) [PMID 33961781].
CCDC138 interacts with PCM1 (IntAct/BioGRID) [PMID 26638075, 33961781, 34079125]; PCNT (BioGRID) [PMID 34079125]; PIBF1 (BioGRID) [PMID 32296183]; PKN1 (IntAct/BioGRID) [PMID 32296183]; POC5 (IntAct/BioGRID) [PMID 26638075]; POLR1E (BioGRID) [PMID 35271311]; POLR2C (BioGRID) [PMID 34079125]; PTPN22 (IntAct/BioGRID) [PMID 27880917]; PXN (BioGRID) [PMID 34079125]; RABEP2 (BioGRID) [PMID 33961781]; RB1CC1 (BioGRID) [PMID 34226595]; RET (BioGRID) [PMID 26638075, 33961781, 34079125]; RHOBTB1 (BioGRID) [PMID 31871319]; RIPK4 (IntAct/BioGRID) [PMID 26972000]; RMDN3 (BioGRID) [PMID 32877691]; RNF214 (BioGRID) [PMID 29395067]; RPGRIP1L (IntAct/BioGRID) [PMID 26638075]; SAMD4B (BioGRID) [PMID 29395067]; SAMM50 (BioGRID) [PMID 32877691]; SASS6 (IntAct/BioGRID) [PMID 26638075, 34079125]; SAV1 (IntAct/BioGRID) [PMID 24255178]; SCLT1 (IntAct/BioGRID) [PMID 26638075]; SEPTIN10 (BioGRID) [PMID 34079125]; SMG6 (BioGRID) [PMID 29395067]; SMG7 (BioGRID) [PMID 29395067].
CCDC138 interacts with SPICE1 (IntAct/BioGRID) [PMID 26638075]; SPZ1 (IntAct/BioGRID) [PMID 35140242]; SSX2IP (IntAct/BioGRID) [PMID 26638075]; STIL (BioGRID) [PMID 34079125]; STX12 (IntAct/BioGRID) [PMID 26186194, 28514442, 33961781]; SYNE3 (BioGRID) [PMID 34079125]; TANK (IntAct/BioGRID) [PMID 30561431]; TCEANC (IntAct/BioGRID) [PMID 32296183]; TDRD3 (BioGRID) [PMID 29395067]; TMOD1 (BioGRID) [PMID 34079125]; TPTE2 (IntAct/BioGRID) [PMID 27880917]; TRAF3IP3 (IntAct/BioGRID) [PMID 32296183]; TXLNA (BioGRID) [PMID 33961781]; UBAC1 (IntAct/BioGRID) [PMID 32296183]; USP28 (BioGRID) [PMID 33961781]; VIM (BioGRID) [PMID 34079125]; VPS33B (BioGRID) [PMID 29778605]; WEE1 (BioGRID) [PMID 36736316]; YWHAH (IntAct/BioGRID) [PMID 36931259].